detection of molecule of fungal origin
Drosophila melanogaster, Gene Ontology annotations

The series of events in which a stimulus from a molecule of fungal origin is received and converted into a molecular signal.

Identifier: GO:0032491
Synonyms: detection of fungal associated molecule; detection of fungus associated molecule
Parent terms: is a response to molecule of fungal origin; is a detection of chemical stimulus; is a detection of external biotic stimulus
Aspect: biological process
Evidence codes: IDA direct assay

Genes annotated directly (1):
- GNBP3 (Gram-negative bacteria binding protein 3): involved in, IDA PMID:19692333
